# positive regulation of apoptotic signaling pathway (GO:2001235)

Organism: Drosophila melanogaster
Source: FlyEnrichr library GO Biological Process 2018
Set type: genes annotated to a Gene Ontology biological process

Genes (11):
Coa8, CtsK1, CtsK2, CtsL1, CtsL2, Drice, Dronc, grnd, hpo, Prx4, RpS3
